mechanosensitive monoatomic ion channel activity
Macaca mulatta, Gene Ontology annotations

Enables the transmembrane transfer of an monoatomic ion by a channel that opens in response to a mechanical stress.

Identifier: GO:0008381
Synonyms: mechanically gated channel activity; mechanically-gated channel activity; mechanically-gated ion channel activity
Parent terms: is a monoatomic ion channel activity; is a gated channel activity
Child terms with annotated genes: mechanosensitive monoatomic cation channel activity (8)
Aspect: molecular function
Evidence codes: IBA biological aspect of ancestor; IEA electronic annotation

Genes annotated directly (2):
- TMC1 (transmembrane channel like 1): enables, IBA | contributes to, IEA
- TMC2 (transmembrane channel like 2): enables, IBA; IEA

Genes annotated directly: enables, IEA (4):
- PIEZO2 (piezo type mechanosensitive ion channel component 2)
- TMEM63B (transmembrane protein 63B)
- PIEZO1 (piezo type mechanosensitive ion channel component 1)
- TMEM63A (transmembrane protein 63A)

Genes annotated directly: enables, IBA (6):
TMC3 TMC4 TMC5 TMC6 TMC7 TMC8

Further genes annotated to more specific terms (5):
- KCNK10 (potassium two pore domain channel subfamily K member 10)
- KCNK2 (potassium two pore domain channel subfamily K member 2)
- KCNK4 (potassium two pore domain channel subfamily K member 4)
- TMEM150C (transmembrane protein 150C)
- TRPV4 (transient receptor potential cation channel subfamily V member 4)
